Organism: Homo sapiens
Source: DoRothEA, low-confidence levels D and E
Confidence scale: A (highest, curated) to E (lowest, predicted from motifs or co-expression)

Confidence E, negative mode of regulation (70):
- ZIK1 (zinc finger protein interacting with K protein 1)
- ZNF773 (zinc finger protein 773)
- ZNF416 (zinc finger protein 416)
- RBMXL1 (RBMX like 1)
- ZNF200 (zinc finger protein 200)
- OAZ1 (ornithine decarboxylase antizyme 1)
- MOAP1 (modulator of apoptosis 1)
- ZNF134 (zinc finger protein 134)
- ZNF548 (zinc finger protein 548)
- RRN3 (RNA polymerase I transcription factor RRN3)
- SIRT1 (sirtuin 1)
- ICE1 (interactor of little elongation complex ELL subunit 1)
- GZF1 (GDNF inducible zinc finger protein 1)
- HEATR5B (HEAT repeat containing 5B)
- ZNF543 (zinc finger protein 543)
- ZKSCAN8 (zinc finger with KRAB and SCAN domains 8)
- ATXN1L (ataxin 1 like)
- METTL16 (methyltransferase 16, RNA N6-adenosine)
- ZNF551 (zinc finger protein 551)
- FUBP3 (far upstream element binding protein 3)
- ZNF614 (zinc finger protein 614)
- ZNF426 (zinc finger protein 426)
- ERVK3-1 (endogenous retrovirus group K3 member 1)
- ZNF256 (zinc finger protein 256)
- USP34 (ubiquitin specific peptidase 34)
- SNIP1 (Smad nuclear interacting protein 1)
- TPR (translocated promoter region, nuclear basket protein)
- FRS2 (fibroblast growth factor receptor substrate 2)
- DBR1 (debranching RNA lariats 1)
- ZNF354C (zinc finger protein 354C)
- GTF3C4 (general transcription factor IIIC subunit 4)
- TSTD2 (thiosulfate sulfurtransferase like domain containing 2)
- ZNF275 (zinc finger protein 275)
- CHMP1B (charged multivesicular body protein 1B)
- ZNF671 (zinc finger protein 671)
- TADA2B (transcriptional adaptor 2B)
- ZNF317 (zinc finger protein 317)
- ZNF17 (zinc finger protein 17)
- ZNF547 (zinc finger protein 547)
- ZNF549 (zinc finger protein 549)
- ZNF649 (zinc finger protein 649)
- TSPYL4 (TSPY like 4)
- ZSCAN25 (zinc finger and SCAN domain containing 25)
- YTHDF2 (YTH N6-methyladenosine RNA binding protein F2)
- KDM3B (lysine demethylase 3B)
- ZC3H13 (zinc finger CCCH-type containing 13)
- ZKSCAN2 (zinc finger with KRAB and SCAN domains 2)
- SIN3A (SIN3 transcription regulator family member A)
- ZBTB39 (zinc finger and BTB domain containing 39)
- ZNF155 (zinc finger protein 155)
- PRDM11 (PR/SET domain 11)
- KLHL11 (kelch like family member 11)
- ZNFX1 (zinc finger NFX1-type containing 1)
- ETV3 (ETS variant transcription factor 3)
- ZNF264 (zinc finger protein 264)
- GP1BA (glycoprotein Ib platelet subunit alpha)
- ZNF441 (zinc finger protein 441)
- BOD1L1 (biorientation of chromosomes in cell division 1 like 1)
- ZNF45 (zinc finger protein 45)
- THUMPD1 (THUMP domain 1 NAT10 acetyltransferase adaptor)
- RAD54L2 (RAD54 like 2)
- ZNF324 (zinc finger protein 324)
- ZNF154 (zinc finger protein 154)
- FAF2 (Fas associated factor family member 2)
- ZNF268 (zinc finger protein 268)
- HECTD1 (HECT domain E3 ubiquitin protein ligase 1)
- RNMT (RNA guanine-7 methyltransferase)
- TRAPPC2B (trafficking protein particle complex subunit 2B)
- ZNF629 (zinc finger protein 629)
- MECP2 (methyl-CpG binding protein 2)

Transcription factor: ZNF304 (zinc finger protein 304)
